# KIR2DL1

Organism: Homo sapiens
Source: Harmonizome dataset Pathway Commons Protein-Protein Interactions
Set type: interacting protein
Association: protein-protein associations from low-throughput or high-throughput protein-protein interaction data
Measurement: association by data aggregation

killer cell immunoglobulin-like receptor, two domains, long cytoplasmic tail, 1. Killer cell immunoglobulin-like receptors (KIRs) are transmembrane glycoproteins expressed by natural killer cells and subsets of T cells. The KIR genes are polymorphic and highly homologous and they are found in a cluster on chromosome 19q13.4 within the 1 Mb leukocyte receptor complex (LRC). The gene content of the KIR gene cluster varies among haplotypes, although several "framework" genes are found in all haplotypes (KIR3DL3, KIR3DP1, KIR3DL4, KIR3DL2). The KIR proteins are classified by the number of extracellular immunoglobulin domains (2D or 3D) and by whether they have a long (L) or short (S) cytoplasmic domain. KIR proteins with the long cytoplasmic domain transduce inhibitory signals upon ligand binding via an immune tyrosine-based inhibitory motif (ITIM), while KIR proteins with the short cytoplasmic domain lack the ITIM motif and instead associate with the TYRO protein tyrosine kinase binding protein to transduce activating signals. The ligands for several KIR proteins are subsets of HLA class I molecules; thus, KIR proteins are thought to play an important role in regulation of the immune response. [provided by RefSeq, Jul 2008] (NCBI Entrez Gene Database, 3802)

Genes (4):
- PIK3R1 (phosphoinositide-3-kinase regulatory subunit 1)
- PTPN11 (protein tyrosine phosphatase non-receptor type 11)
- HLA-C (major histocompatibility complex, class I, C)
- PTPN6 (protein tyrosine phosphatase non-receptor type 6)

Link: http://www.ncbi.nlm.nih.gov/gene/3802
